Periventricular white matter hyperintensities
Homo sapiens, Human Phenotype Ontology gene annotations

Areas of brighter than expected signal on magnetic resonance imaging emanating from the cerebral white matter that surrounds the cerebral ventricles.

Identifier: HP:0030891
Synonyms: PVWMH
Parent terms: is a Abnormal periventricular white matter morphology; is a Hyperintensity of cerebral white matter on MRI
Child terms with annotated genes: Punctate periventricular T2 hyperintense foci (3)

Genes with this phenotype in their diseases (24):
- NOTCH3 (notch receptor 3): autosomal recessive cerebral arteriopathy with subcortical infarcts and leukoencephalopathy 1 (OMIM:621295, 3/3)
- TMEM222 (transmembrane protein 222): neurodevelopmental disorder with motor and speech delay and behavioral abnormalities (OMIM:619470, 1/17)
- TRPM3 (transient receptor potential cation channel subfamily M member 3): neurodevelopmental disorder with hypotonia, dysmorphic facies, and skeletal anomalies, with or without seizures (OMIM:620224, 1/8)
- PRORP (protein only RNase P catalytic subunit): combined oxidative phosphorylation deficiency 54 (OMIM:619737, 2/8)
- SPG21 (SPG21 abhydrolase domain containing, maspardin): mast syndrome (OMIM:248900, 1/1)
- NEUROD2 (neuronal differentiation 2): developmental and epileptic encephalopathy, 72 (OMIM:618374, 1/2)
- ABCC9 (ATP binding cassette subfamily C member 9): intellectual disability and myopathy syndrome (OMIM:619719, 3/6)
- CNKSR2 (connector enhancer of kinase suppressor of Ras 2): intellectual developmental disorder, X-linked, syndromic, Houge type (OMIM:301008, 1/6)
- IBA57 (iron-sulfur cluster assembly factor IBA57): Multiple mitochondrial dysfunctions syndrome type 3 (ORPHA:363424, frequent)
- KICS2 (KICSTOR subunit 2): autosomal recessive intellectual developmental disorder 83 (OMIM:621100, 1/3)
- CNBP (CCHC-type zinc finger nucleic acid binding protein): myotonic dystrophy type 2 (OMIM:602668, 1/1)
- AP5Z1 (adaptor related protein complex 5 subunit zeta 1): hereditary spastic paraplegia 48 (OMIM:613647, 1/2)
- SELENOI (selenoprotein I): spastic paraplegia 81, autosomal recessive (OMIM:618768, 4/4)
- GNB2 (G protein subunit beta 2): neurodevelopmental disorder with hypotonia and dysmorphic facies (OMIM:619503, 1/12)
- PAK1 (p21 (RAC1) activated kinase 1): intellectual developmental disorder with macrocephaly, seizures, and speech delay (OMIM:618158, 1/2)
- RPL10 (ribosomal protein L10): intellectual developmental disorder, X-linked, syndromic 35 (OMIM:300998, 1/4)
- MMACHC (metabolism of cobalamin associated C): Methylmalonic acidemia with homocystinuria, type cblC (ORPHA:79282, occasional)
- ACTL6B (actin like 6B): developmental and epileptic encephalopathy, 76 (OMIM:618468, 2/11)
- DDHD2 (DDHD domain containing 2): hereditary spastic paraplegia 54 (OMIM:615033, 11/11); Autosomal recessive spastic paraplegia type 54 (ORPHA:320380, frequent)
- STRADA (STE20 related adaptor alpha): Polyhydramnios-megalencephaly-symptomatic epilepsy syndrome (ORPHA:500533, frequent)
- RAB3GAP2 (RAB3 GTPase activating non-catalytic protein subunit 2): Martsolf syndrome 1 (OMIM:212720, 1/1)
- PTPMT1 (protein tyrosine phosphatase mitochondrial 1): neurodevelopmental disorder with ataxia and brain abnormalities (OMIM:621199, 1/5)
- ABHD16A (abhydrolase domain containing 16A, phospholipase): spastic paraplegia 86, autosomal recessive (OMIM:619735, 2/2)
- ACTA2 (actin alpha 2, smooth muscle): multisystemic smooth muscle dysfunction syndrome (OMIM:613834)

Further genes annotated to more specific terms (3):
- ARSA (arylsulfatase A)
- GM2A (ganglioside GM2 activator)
- PSAP (prosaposin)
